endocrine system
Danio rerio, Alliance of Genome Resources curated wild-type expression

Anatomical system that produces, transports and secretes peptides.

Identifier: ZFA:0001158
Parent terms: is a anatomical system
Child terms with annotated genes: epiphysis (607); hypophysis (248); ovary (1345); testis (1215); head kidney (149); thyroid follicle (29); thyroid primordium (18); pancreatic system (512); ultimobranchial body (3); endocrine cell (85)
Aspect: zebrafish anatomy
Further genes annotated only to more specific terms: 2708

Genes expressed here (21):
- cfl1 (cofilin 1): (Larval:Day 5, RNA in situ)
- prss59.1 (serine protease 59, tandem duplicate 1): (Larval:Protruding-mouth, RNA in situ); (Larval:Day 5, RNA in situ)
- kcnj11 (potassium inwardly rectifying channel subfamily J member 11): (Larval:Protruding-mouth, RNA in situ) PMID:34558132
- slc25a3b (solute carrier family 25 member 3b): (Larval:Protruding-mouth, RNA in situ)
- amy2al1 (amylase alpha 2A-like 1): (Larval:Day 5, RNA in situ)
- puf60b (poly-U binding splicing factor b): (Larval:Protruding-mouth, RNA in situ)
- cpsf6 (cleavage and polyadenylation specific factor 6): (Larval:Protruding-mouth, RNA in situ)
- cela1.3 (chymotrypsin like elastase family member 1, tandem duplicate 3): (Larval:Day 5, RNA in situ); (Larval:Protruding-mouth, RNA in situ)
- krt4 (keratin 4): (Larval:Day 5, RNA in situ); (Larval:Protruding-mouth, RNA in situ)
- ssb (small RNA binding exonuclease protection factor La): (Larval:Protruding-mouth, RNA in situ)
- wu:fb63c04 (wu:fb63c04): (Larval:Day 5, RNA in situ); (Larval:Protruding-mouth, RNA in situ)
- hnrnpaba (heterogeneous nuclear ribonucleoprotein A/Ba): (Larval:Protruding-mouth, RNA in situ)
- glud1a (glutamate dehydrogenase 1a): (Larval:Day 5, RNA in situ)
- fbp1b (fructose-bisphosphatase 1b): (Larval:Day 5, RNA in situ)
- evplb (envoplakin b): (Larval:Protruding-mouth, RNA in situ)
- glud1b (glutamate dehydrogenase 1b): (Larval:Protruding-mouth, RNA in situ)
- aldh18a1 (aldehyde dehydrogenase 18 family, member A1): (Larval:Protruding-mouth, RNA in situ)
- pabpc1a (poly(A) binding protein, cytoplasmic 1a): (Larval:Protruding-mouth, RNA in situ)
- kcnj8 (potassium inwardly rectifying channel subfamily J member 8): (Larval:Protruding-mouth, RNA in situ) PMID:34558132; (Pharyngula:Prim-5, RNA in situ) PMID:34558132; 1 more
- cpa2 (carboxypeptidase A2 (pancreatic)): (Larval:Protruding-mouth, RNA in situ); (Larval:Day 5, RNA in situ)
- ace (angiotensin I converting enzyme (peptidyl-dipeptidase A) 1): (Larval:Protruding-mouth, RNA in situ)
